Set: ccl18
Organism: Homo sapiens
Source: Harmonizome dataset GeneRIF Biological Term Annotations
Set type: biological term
Association: gene-biological term associations from literature-supported statements describing functions of genes
Measurement: association by literature curation
chemokine (C-C motif) ligand 18 (pulmonary and activation-regulated). This antimicrobial gene is one of several Cys-Cys (CC) cytokine genes clustered on the q arm of chromosome 17. Cytokines are a family of secreted proteins involved in immunoregulatory and inflammatory processes. The CC cytokines are proteins characterized by two adjacent cysteines. The cytokine encoded by this gene displays chemotactic activity for naive T cells, CD4+ and CD8+ T cells and nonactivated lymphocytes, but not for monocytes or granulocytes. This chemokine attracts naive T lymphocytes toward dendritic cells and activated macrophages in lymph nodes. It may play a role in both humoral and cell-mediated immunity responses. [provided by RefSeq, Sep 2014] (NCBI Entrez Gene Database, 6362)

Genes (23):
PPARG IL6 CCL11 PITPNM3 AKT1 IRF4 CCL3 IGFBP6 GSK3B CCL18 PRKACA SNAI1 CHIT1 PIK3CA CCL2 CX3CR1 CCR8 CXCL1 CCL13 CCL5 CXCR4 PPARA IFNA2
